microRNA set: GO0032786 positive regulation of dna dependent transcription elongation
Species: Homo sapiens
Database: miEAA, miRWalk GO mature

microRNAs (30):
- hsa-let-7b-5p
- hsa-let-7c-5p
- hsa-let-7e-5p
- hsa-miR-100-5p
- hsa-miR-1229-3p
- hsa-miR-125b-5p
- hsa-miR-146a-5p
- hsa-miR-149-5p
- hsa-miR-155-5p
- hsa-miR-16-5p
- hsa-miR-186-5p
- hsa-miR-18a-3p
- hsa-miR-197-3p
- hsa-miR-25-3p
- hsa-miR-26b-5p
- hsa-miR-296-3p
- hsa-miR-324-3p
- hsa-miR-339-5p
- hsa-miR-34a-5p
- hsa-miR-361-5p
- hsa-miR-484
- hsa-miR-615-3p
- hsa-miR-7-5p
- hsa-miR-769-3p
- hsa-miR-877-3p
- hsa-miR-92a-3p
- hsa-miR-92b-3p
- hsa-miR-93-3p
- hsa-miR-935
- hsa-miR-96-5p
